intravenous
Homo sapiens, Harmonizome dataset GeneRIF Biological Term Annotations

Set type: biological term
Association: gene-biological term associations from literature-supported statements describing functions of genes
Measurement: association by literature curation

Genes (62):
- ABCC2 (ATP binding cassette subfamily C member 2)
- ADH1B (alcohol dehydrogenase 1B (class I), beta polypeptide)
- ADM (adrenomedullin)
- AIMP1 (aminoacyl tRNA synthetase complex interacting multifunctional protein 1)
- ALPL (alkaline phosphatase, biomineralization associated)
- ANGPT1 (angiopoietin 1)
- APOE (apolipoprotein E)
- APP (amyloid beta precursor protein)
- BMP2 (bone morphogenetic protein 2)
- CCL17 (C-C motif chemokine ligand 17)
- CCNT1 (cyclin T1)
- CCR5 (C-C motif chemokine receptor 5)
- CD4 (CD4 molecule)
- CST3 (cystatin C)
- CYP2D6 (cytochrome P450 family 2 subfamily D member 6 (gene/pseudogene))
- CYP3A4 (cytochrome P450 family 3 subfamily A member 4)
- DRD2 (dopamine receptor D2)
- ERCC1 (ERCC excision repair 1, endonuclease non-catalytic subunit)
- F5 (coagulation factor V)
- FCGRT (Fc gamma receptor and transporter)
- FGF23 (fibroblast growth factor 23)
- FOLH1 (folate hydrolase 1)
- FOXP3 (forkhead box P3)
- GCG (glucagon)
- GSTM1 (glutathione S-transferase mu 1)
- HBEGF (heparin binding EGF like growth factor)
- IGF1 (insulin like growth factor 1)
- IGFBP3 (insulin like growth factor binding protein 3)
- IL13 (interleukin 13)
- IL17A (interleukin 17A)
- IL1A (interleukin 1 alpha)
- IL1B (interleukin 1 beta)
- IL1RN (interleukin 1 receptor antagonist)
- IL22 (interleukin 22)
- IL2RA (interleukin 2 receptor subunit alpha)
- IL4 (interleukin 4)
- IL6 (interleukin 6)
- ITGA2B (integrin subunit alpha 2b)
- ITGB3 (integrin subunit beta 3)
- KIR2DL2 (killer cell immunoglobulin like receptor, two Ig domains and long cytoplasmic tail 2)
- MTHFR (methylenetetrahydrofolate reductase)
- NCR3 (natural cytotoxicity triggering receptor 3)
- NFASC (neurofascin)
- NPPA (natriuretic peptide A)
- NPPC (natriuretic peptide C)
- OPRM1 (opioid receptor mu 1)
- ORAI1 (ORAI calcium release-activated calcium modulator 1)
- PLA2G7 (phospholipase A2 group VII)
- PLAT (plasminogen activator, tissue type)
- POR (cytochrome p450 oxidoreductase)
- RLN2 (relaxin 2)
- S100A8 (S100 calcium binding protein A8)
- S100A9 (S100 calcium binding protein A9)
- SAA1 (serum amyloid A1)
- SERPINI1 (serpin family I member 1)
- SLC22A1 (solute carrier family 22 member 1)
- SOD1 (superoxide dismutase 1)
- TLR3 (toll like receptor 3)
- TLR4 (toll like receptor 4)
- TNF (tumor necrosis factor)
- TRIM5 (tripartite motif containing 5)
- VASH1 (vasohibin 1)
